Compound: ENZASTAURIN
Species: Homo sapiens
Database: DGIdb

Targets (9):
- BCOR (BCL6 corepressor): CGI
- PRKCA (protein kinase C alpha): inhibitor; GuideToPharmacology, MyCancerGenome
- AKT1 (AKT serine/threonine kinase 1): TTD
- PRKCD (protein kinase C delta): inhibitor; GuideToPharmacology
- PIK3CG (phosphatidylinositol-4,5-bisphosphate 3-kinase catalytic subunit gamma): TTD
- PRKCE (protein kinase C epsilon): inhibitor; MyCancerGenome
- PRKCG (protein kinase C gamma): inhibitor; GuideToPharmacology, MyCancerGenome
- PRKCB (protein kinase C beta): inhibitor; ChEMBL, GuideToPharmacology, MyCancerGenome, TALC, TTD, TdgClinicalTrial
- JAK1 (Janus kinase 1): CIViC
